peptidyl-tRNA hydrolase activity
Rattus norvegicus, Gene Ontology annotations

Catalysis of the reaction: an N-acyl-L-alpha-aminoacyl-tRNA + H2O = an N-acyl-L-amino acid + a tRNA + H+.

Identifier: GO:0004045
Synonyms: aminoacyl-tRNA hydrolase reaction
Parent terms: is a carboxylic ester hydrolase activity; is a catalytic activity, acting on a tRNA
Aspect: molecular function
Evidence codes: IBA biological aspect of ancestor; IEA electronic annotation; ISO sequence orthology

Genes annotated directly (5):
- Etf1 (eukaryotic translation termination factor 1): enables, IEA; ISO
- Mrpl58 (mitochondrial ribosomal protein L58): enables, IEA; ISO
- Ptrh1 (peptidyl-tRNA hydrolase 1 homolog): enables, IEA; IBA; ISO
- Ptrh2 (peptidyl-tRNA hydrolase 2): enables, IEA; ISO
- Ptrhd1 (peptidyl-tRNA hydrolase domain containing 1): enables, IEA
